Organism: Danio rerio
Source: Alliance of Genome Resources disease annotations
Evidence codes: IEA electronic annotation

Associated genes (2):
- slc35d1a (solute carrier family 35 member D1a): implicated via orthology, IEA based on SLC35D1 (Hsa), Slc35d1 (Mmu)
- slc35d1b (solute carrier family 35 member D1b): implicated via orthology, IEA based on SLC35D1 (Hsa), Slc35d1 (Mmu)

Disease: schneckenbecken dysplasia
An osteochondrodysplasia that is characterized by hypoplastic iliac bones, hypoplastic vertebral bodies, short ribs and broad long bones, prenatally lethal, has material basis in homozygous or compound heterozygous mutation in the SLC35D1 gene on chromosome 1p31.
Identifier: DOID:0050775
Synonyms: chondrodysplasia, lethal neonatal, with snail-like pelvis; SHNKND; SLC35D1-related disorder
Parent terms: is a osteochondrodysplasia
